Set: Myoglobinuria recurrent
Species: Homo sapiens
Database: Enrichr library Rare Diseases GeneRIF ARCHS4 Predictions
Set type: genes associated with a disease
Resource: https://www.ncbi.nlm.nih.gov/gene/about-generif

Genes (200):
ABRA, AC013461.1, ACHE, ACO2, ACTA1, ACTN2, ACTN3, ADPRHL1, ADSS1, AGL, ALPK3, AMPD1, ANKRD2, ANKRD23, APOBEC2, ART1, ART3, ASB10, ASB11, ASB15, ASB2, ATP2A1, ATP5F1B, BTBD1, C10orf71,
CA3, CACNA1S, CACNG1, CALML6, CAND2, CAP2, CASQ1, CAVIN4, CH17-472G23.4, CKM, CKMT2, CLCN1, CLIC5, CMYA5, COQ8A, COQ9, CORO6, COX6A2, CRAT, CS, CSRP3, CYC1, DCAF6, DHRS7C, DUSP13B,
DUSP29, DYRK1B, EEF1A2, ENO3, FABP3, FBP2, FBXO40, FHL1, FHL3, FITM1, FXYD1, FYCO1, GAMT, GOT1, GOT2, GPD1L, GPI, GYS1, HHATL, HJV, HRC, HSPB6, HSPB8, JPH1, JPH2,
KBTBD12, KCNJ12, KIF1C, KLHDC3, KLHL31, KLHL38, KLHL40, KLHL41, LDB3, LDHD, LMOD2, LRRC14B, LRRC2, LRRC20, LRRC39, MACROD1, MAPK12, MB, MDH2, MFN2, MSS51, MYADML2, MYBPC1, MYBPC2, MYF6,
MYH1, MYH2, MYH7, MYL1, MYL3, MYLK2, MYO18B, MYOM1, MYOM2, MYOM3, MYOT, MYOZ1, MYOZ3, MYPN, NDUFV1, NEB, NMRK2, NNT, NRAP, NT5C1A, OBSCN, OGDH, PACSIN3, PDE4DIP, PDLIM3,
PEBP4, PERM1, PFKFB1, PFKM, PGAM2, PGM1, PHKA1, PLPP7, POPDC3, PPDPFL, PPM1J, PPP1R3A, PPP1R3C, PRKAG3, PROB1, PTP4A3, RAD23A, RBM24, RP11-451G4.2, RP11-766F14.2, RPL3L, RPL7P3, RTN2, RYR1, SCN4A,
SDHA, SEMA6C, SGCA, SGCG, SH3BGR, SHISA4, SLC25A11, SLC25A4, SLN, SMCO1, SMPX, SMTNL1, SMTNL2, SMYD1, SNTA1, SPEG, SRL, SRPK3, STAC3, STBD1, STYXL2, SYNPO, SYNPO2L, SYPL2, TCAP,
TCEA3, TMEM38A, TMEM52, TMOD4, TNNC1, TNNC2, TNNI1, TNNI2, TNNT1, TNNT3, TPM2, TRDN, TRIM54, TTN, TXLNB, UCP3, UNC45B, UQCRC1, UQCRC2, USP13, VDAC1, VGLL2, WI2-1896O14.1, XIRP2, YIPF7
